NuRD complex (GO:0016581)
Caenorhabditis elegans, WormEnrichr library Coexpression Predicted GO Cellular Component 2018

Set type: genes predicted for the term from their co-expression with genes already linked to it

Genes (167):
hel-1, adr-1, capg-1, sdc-1, epn-1, hpk-1, cnt-2, hasp-1, cav-1, plr-1, kin-19, dsh-1, lgg-1, ceh-36, sax-3, eya-1, swan-2, ceh-38, phf-10, smk-1, scc-3, egl-27, emb-5, ani-1, sel-12,
tam-1, let-711, vab-23, T24G10.2, lsy-12, his-24, evl-14, ceh-13, ceh-16, daf-1, ctr-9, his-72, mel-28, phm-2, let-526, spt-5, dot-1.1, pqn-59, ldb-1, dpy-27, hmp-1, taf-1, sdc-3, dlg-1, pha-4,
hmg-1.2, sec-16A.2, fox-1, pop-1, gsp-2, sop-2, hmr-1, rbr-2, jmjd-3.2, mig-13, lin-12, atg-2, mig-14, myrf-2, ain-1, cam-1, ztf-11, ebax-1, let-502, set-26, pqe-1, pqn-21, cdc-14, syd-2, hrpr-1,
sftb-2, pqn-80, hcp-6, cdc-25.2, pis-1, ric-8, unc-84, din-1, hrpa-1, nrde-3, elt-1, mep-1, irx-1, cdt-1, nhr-25, pola-1, hmg-1.1, set-16, smc-3, asd-1, mix-1, mbk-2, dpy-21, dpy-26, cya-1,
exc-4, knl-2, smc-4, bet-1, sma-1, top-1, lmp-1, dpy-28, ced-9, wnk-1, src-1, lin-13, sup-26, unc-37, pat-3, klp-20, top-2, lgl-1, tlk-1, grdn-1, sup-37, sam-10, sex-1, ptrn-1, spdl-1,
sor-1, mls-2, sftb-1, unc-40, ssl-1, icp-1, vab-1, nono-1, mec-8, ceh-32, sys-1, xpo-1, gldi-4, ceh-20, clsp-1, hlh-2, sli-1, prp-8, cyk-4, zfp-1, dcp-66, tsp-21, ifg-1, cyd-1, rho-1,
zip-7, efn-4, lin-15B, cdl-1, tcl-2, dpy-22, cbp-1, ten-1, F33H2.3, lat-1, let-418, wrm-1, htz-1, snrp-200, afd-1, ceh-27, coh-1
